# GTF2H1

Organism: Homo sapiens
Source: Harmonizome dataset Pathway Commons Protein-Protein Interactions
Set type: interacting protein
Association: protein-protein associations from low-throughput or high-throughput protein-protein interaction data
Measurement: association by data aggregation

general transcription factor IIH, polypeptide 1, 62kDa.  (NCBI Entrez Gene Database, 2965)

Genes (95):
- RPA1 (replication protein A1)
- NCBP2 (nuclear cap binding protein subunit 2)
- ERCC3 (ERCC excision repair 3, TFIIH core complex helicase subunit)
- RNF11 (ring finger protein 11)
- MED27 (mediator complex subunit 27)
- INTS12 (integrator complex subunit 12)
- KPNA3 (karyopherin subunit alpha 3)
- POLR2E (RNA polymerase II, I and III subunit E)
- USHBP1 (USH1 protein network component harmonin binding protein 1)
- POLR2K (RNA polymerase II, I and III subunit K)
- INTS2 (integrator complex subunit 2)
- SUPT6H (SPT6 homolog, histone chaperone and transcription elongation factor)
- GTF2H5 (general transcription factor IIH subunit 5)
- ATP2B4 (ATPase plasma membrane Ca2+ transporting 4)
- REEP5 (receptor accessory protein 5)
- RXRB (retinoid X receptor beta)
- POLR2C (RNA polymerase II subunit C)
- UBC (ubiquitin C)
- CCSER2 (coiled-coil serine rich protein 2)
- CDK1 (cyclin dependent kinase 1)
- PRMT5 (protein arginine methyltransferase 5)
- POU2AF1 (POU class 2 homeobox associating factor 1)
- POLR2B (RNA polymerase II subunit B)
- PSMC5 (proteasome 26S subunit, ATPase 5)
- AR (androgen receptor)
- GTF2F2 (general transcription factor IIF subunit 2)
- E2F1 (E2F transcription factor 1)
- TAF1 (TATA-box binding protein associated factor 1)
- ATF7IP (activating transcription factor 7 interacting protein)
- INTS10 (integrator complex subunit 10)
- NELFE (negative elongation factor complex member E)
- TP53 (tumor protein p53)
- MED17 (mediator complex subunit 17)
- TNIP1 (TNFAIP3 interacting protein 1)
- KLF1 (KLF transcription factor 1)
- HOXC11 (homeobox C11)
- TCEA1 (transcription elongation factor A1)
- UVSSA (UV stimulated scaffold protein A)
- BRPF1 (bromodomain and PHD finger containing 1)
- DHX15 (DEAH-box helicase 15)
- ERCC4 (ERCC excision repair 4, endonuclease catalytic subunit)
- GTF2H3 (general transcription factor IIH subunit 3)
- TXNRD2 (thioredoxin reductase 2)
- ESR1 (estrogen receptor 1)
- ERCC5 (ERCC excision repair 5, endonuclease)
- POLR2F (RNA polymerase II, I and III subunit F)
- RAD23B (RAD23 nucleotide excision repair protein B)
- MMS19 (MMS19 cytosolic iron-sulfur assembly component)
- MASP1 (MBL associated serine protease 1)
- ERCC1 (ERCC excision repair 1, endonuclease non-catalytic subunit)
- ERCC2 (ERCC excision repair 2, TFIIH core complex helicase subunit)
- RPA2 (replication protein A2)
- POLR2G (RNA polymerase II subunit G)
- GTF2B (general transcription factor IIB)
- GTF2E2 (general transcription factor IIE subunit 2)
- TRIOBP (TRIO and F-actin binding protein)
- MCM2 (minichromosome maintenance complex component 2)
- KIF13A (kinesin family member 13A)
- ZSCAN1 (zinc finger and SCAN domain containing 1)
- JDP2 (Jun dimerization protein 2)
- ACTN1 (actinin alpha 1)
- MNAT1 (MNAT1 component of CDK activating kinase)
- RAD23A (RAD23 nucleotide excision repair protein A)
- POLR2L (RNA polymerase II, I and III subunit L)
- FUBP1 (far upstream element binding protein 1)
- INTS6 (integrator complex subunit 6)
- MAX (MYC associated transcriptional regulator X)
- SUPT5H (SPT5 homolog, DSIF elongation factor subunit)
- GTF2E1 (general transcription factor IIE subunit 1)
- PIK3R1 (phosphoinositide-3-kinase regulatory subunit 1)
- NCBP1 (nuclear cap binding protein subunit 1)
- HNRNPU (heterogeneous nuclear ribonucleoprotein U)
- PSMC2 (proteasome 26S subunit, ATPase 2)
- PLCG1 (phospholipase C gamma 1)
- POLR2D (RNA polymerase II subunit D)
- CCNH (cyclin H)
- GTF2H4 (general transcription factor IIH subunit 4)
- POLR2H (RNA polymerase II, I and III subunit H)
- NELFB (negative elongation factor complex member B)
- A2M (alpha-2-macroglobulin)
- RECQL5 (RecQ like helicase 5)
- NELFA (negative elongation factor complex member A)
- GTF2H2 (general transcription factor IIH subunit 2)
- CDK7 (cyclin dependent kinase 7)
- GTF2F1 (general transcription factor IIF subunit 1)
- NELFCD (negative elongation factor complex member C/D)
- XPA (XPA, DNA damage recognition and repair factor)
- HNF4A (hepatocyte nuclear factor 4 alpha)
- POLR2J (RNA polymerase II subunit J)
- POLR2A (RNA polymerase II subunit A)
- INTS1 (integrator complex subunit 1)
- XPC (XPC complex subunit, DNA damage recognition and repair factor)
- RB1 (RB transcriptional corepressor 1)
- CTDP1 (CTD phosphatase 1)
- POLR2I (RNA polymerase II subunit I)

Link: http://www.ncbi.nlm.nih.gov/gene/2965
